Set: serine-type endopeptidase activity (GO:0004252)
Species: Drosophila melanogaster
Database: FlyEnrichr library GO Molecular Function 2018
Set type: genes annotated to a Gene Ontology molecular function

Genes (139):
CG14227 CG8870 Jon65Ai CG8952 CG30025 l(2)k05911 CG34409 Fur1 CG17239 snk CG30414 CG32277 Jon66Cii CG10663 ClpX CG30288 CG30287 Try29F teq SPH93 CG8586 CG11912 CG4653 deltaTry CG11911
CG11192 ndl zetaTry CG4927 Sp7 CG34458 CG18557 rho CG3589 gammaTry CG30031 CG14780 CG14760 SPE Jon25Bii Jon65Aiv Fur2 Ser6 kappaTry CG10041 CG30371 CG33462 CG33159 CG10469 grass
CG4477 CG17234 CG13430 CG3650 CG9294 CG3795 CG14642 CG6041 CG33226 Lon etaTry CG10587 CG17475 HtrA2 spirit CG9676 CG9372 iotaTry Phae2 CG17571 CG8738 CG12951 CG1304 CG30088 Jon99Ciii
CG32374 Phae1 MP1 Np CG30083 Ser7 CG17242 tpr CG43335 CG3700 lambdaTry CG8329 CG7142 CG7542 sphe CG11836 CG11668 CG8172 CG8170 CG34129 CG4793 CG11529 CG5246 CG18563 Sems
CG32376 CG11670 CG4815 CG7432 CG32271 CG40160 thetaTry CG31681 CG9673 CG11037 Send1 CG32270 Send2 CG33127 CG16998 Jon99Cii CG30082 CG43336 Sb Jon65Aii CG8299 CG33225 CG33461 intr Jon44E
Ser8 CG1773 CG18180 CG14990 CG7829 CG6048 CG11313 CG5909 epsilonTry CG6462 CG30289 Ser12 CG18179 Jon74E
